GO0008622 epsilon dna polymerase complex
Homo sapiens, miEAA, miRWalk GO mature

microRNAs (15):
hsa-miR-193b-3p, hsa-miR-18a-3p, hsa-miR-92a-3p, hsa-miR-7-5p, hsa-miR-26b-5p, hsa-miR-324-5p, hsa-let-7b-5p, hsa-miR-155-5p, hsa-miR-124-3p, hsa-miR-146a-5p, hsa-miR-93-5p, hsa-miR-222-3p, hsa-miR-25-3p, hsa-miR-744-5p, hsa-miR-1-3p
